Organism: Xenopus laevis
Source: Alliance of Genome Resources disease annotations
Evidence codes: IEA electronic annotation

Associated genes (2):
- lox.S (lysyl oxidase S homeolog): implicated via orthology, IEA based on LOX (Hsa)
- lox.L (lysyl oxidase L homeolog): implicated via orthology, IEA based on LOX (Hsa)

Disease: Menkes disease
An inherited disorder of copper metabolism transmitted as an X-linked trait and characterized by the infantile onset of HYPOTHERMIA, feeding difficulties, hypotonia, SEIZURES, bony deformities, pili torti (twisted hair), and severely impaired intellectual development. Defective copper transport across plasma and endoplasmic reticulum membranes results in copper being unavailable for the synthesis of several copper containing enzymes, including PROTEIN-LYSINE 6-OXIDASE; CERULOPLASMIN; and SUPEROXIDE DISMUTASE. Pathologic changes include defects in arterial elastin, neuronal loss, and gliosis. (From Menkes, Textbook of Child Neurology, 5th ed, p125)
Identifier: DOID:1838
Synonyms: congenital hypocupremia; congenital hypocupremias; copper transport disease; kinky hair disease; kinky hair diseases; kinky hair syndrome
Parent terms: is a syndrome; is a hair disease; is a metal metabolism disorder; is a Metabolic Brain Diseases, Inborn; is a X-Linked Intellectual Developmental Disorders
